# compound organ

Organism: Danio rerio
Source: FishEnrichr library Anatomy GeneRIF
Set type: genes linked to the term through PubMed papers that mention both

Genes (422):
100885853, 799086, actc2, acvrl1, agr2, ahi1, ahr2, aldh1a3, aldh8a1, anln, anos1a, anos1b, arhgap18, arl6, arnt2, ascl1a, asic2, asic4a, asic4b, atg5, atp2b1a, avp, b3glcta, bbs9, bcl6aa,
bhlha15, bhlhe22, bmp2b, bnip3lb, brca2, brd2a, bsx, calb2b, calr, canx, cart1, cart4, cav1, cc2d2a, cd2ap, cdc42, cdh1, cdh6, cdon, celsr3, cemip2, cftr, chuk, cldnb, clint1a,
clrn1, cnga2a, cnr1, cntn1a, cntn2, col12a1a, col4a5, col4a6, crabp2a, crabp2b, crb1, crhb, crip2, crmp1, cryaa, csrp1a, cyp11a1.1, cyp11a1.2, cyp19a1a, cyp19a1b, cyp21a2, cyp26a1, dbx1b, dchs1b, ddc,
ddx39ab, dld, dmrta2, dnmt1, dre-mir-137-1, dre-mir-137-2, dre-mir-143-1, dusp6, dzip1l, e2f1, eaf1, egfl7, ehd1b, ehd3, elmo1, elnb, elovl4a, elovl4b, emx2, emx3, epas1b, etv4, etv5a, etv5b, f3b,
fabp2, fam49a, fat1a, fbl, fbn3, fdx1, fdx1b, fez1, fgf16, fgf19, fgf1a, fgf4, fgfr2, fgfrl1a, fgfrl1b, foxc1a, foxc1b, foxg1a, foxo3a, foxo3b, foxp2, fras1, frem1a, frem1b, frem2a,
frem2b, frem3, frzb, fxyd3, fzd3a, galr2b, gata1a, gata2a, gata4, gcm2, gdnfa, gfap, ghrl, ghsra, gja1b, gjd2b, gli1, gli2a, gli2b, gna13b, gnat2, gnb5b, gnrh2, gpia, gpib,
gpr151, greb1, grid2, grk3, grk5, gsdf, gsx1, guca1c, hand2, haus3, hcrt, heg1, her11, her4.2, hey1, hey2, hmmr, hnf1ba, hnf4a, hoxb1a, hps5, hsf4, id4, ift38, igf1,
ihhb, inaa, iqgap2, irf8, irx1a, irx1b, irx3a, irx3b, irx7, isl1a, itga2b, itga5, jupa, kank2, kcnh6a, kcnk10a, kdm6ba, kdm6bb, kera, kif5ba, kirrel2, kiss1ra, klf2a, klf6a, klf7a,
klf8, klf9, krit1, lef1, leg1.1, lgr4, lgr6, lhx2b, lhx5, lhx9, lmx1bb, lnx2a, lnx2b, LOC101885606, ltbp3, lum, mdka, mecom, med12, med24, meox1, met, metap2b, mib1, mir133b,
mlh1, mmp2, mmp9, mul2, mustn1b, mvp, mycn, myd88, myh7, mymk, myo1ea, myo5b, myt1lb, ndnl2, ndrg1b, nectin1a, nectin1b, neurog1, nf2b, nkx2.7, nocta, noctb, nos2b, notch3, noto,
npas4l, nphp4, nphs1, nppa, nppb, npr2, nr1h3, nr2e1, nr2e3, nr2f1a, nr4a2b, nr5a1a, nr5a2, nrarpa, nrarpb, nrp2b, ntf3, ntn1a, ntn1b, ntn2, ntn4, ntrk1, ntrk2b, ntrk3a, nxph1,
opn1sw2, otol1a, otx2a, otx2b, p2rx4a, p4ha2, park7, pax6a, pax6b, pax8, pcdh17, pcdh1g18, pdzrn3a, phox2bb, pikfyve, pitx3, pllp, poc1b, pomca, ponzr1, popdc2, pou3f2b, ppp1r14aa, prkn, prom1b,
prox1a, prrx1b, prune2, ptch2, ptenb, ptf1a, ptgs2a, ptk2ab, ptprfa, ptpro, pvalb7, rab8a, rac1a, rac3b, rag1, rb1, rbp4, rfng, rnf152, rnf207b, robo3, rock2a, rxfp1, s100b, s1pr2,
sae1, satb2, scarb2a, scinla, sec13, sec31a, sec61a1a, sec63, sema3d, sema4d, serpine1, sfrp1a, sgca, shbg, shox2, sim1a, six3a, slc26a2, slc26a3.1, slc26a4, slc26a6l1, slc2a2, slc6a3, slc6a5, slit2,
smad3a, smad3b, smarca4a, smtlb, smtnl2, snapc4, sost, sox4a, sox4b, sox9b, sp7, spra, spred2b, spry1, srgap2, stac3, stm, stmn2b, tac1, tal1, tbx16, tbx5a, tbxta, tcf7l2, tdgf1,
tet2, tet3, tfap2a, tgfb3, tlr1, tlr2, tlr3, tlr7, tlr8, tmc1, tmc2a, tmem234, tmem67, tmsb4x, tnfa, tnksa, tnksb, tp63, tpcn2, tph2, traf2a, trappc11, tsc2, tshz1, ucn1,
uhrf1, unc119a1, urb2, urp1, urp2, usp40, valopa, vangl2, vegfc, vhl, vipr2, vps18, vps39, wnt2, wnt2bb, wt1b, yap1, zeb2a, zeb2b, zic1, zic4, znf574
